# mineral metabolism disease

Organism: Homo sapiens
Source: Harmonizome dataset DISEASES Curated Gene-Disease Association Evidence Scores
Set type: disease
Association: gene-disease associations by integrating evidence from manual literature curation
Measurement: association by literature curation

An acquired metabolic disease that is characterized by abnormal mineral metabolism. (Human Disease Ontology, DOID_0050032)

Genes (7):
- CLCN5 (Cl-/H+ antiporter 5)
- CP (ceruloplasmin)
- DMP1 (dentin matrix acidic phosphoprotein 1)
- ENPP1 (ectonucleotide pyrophosphatase/phosphodiesterase 1)
- FGF23 (fibroblast growth factor 23)
- PHEX (phosphate regulating endopeptidase X-linked)
- SLC34A3 (solute carrier family 34 member 3)
